Organism: Homo sapiens
Source: Harmonizome dataset Reactome Pathways 2014
Set type: pathway

Genes (34):
- GSK3B (glycogen synthase kinase 3 beta)
- ATR (ATR checkpoint kinase)
- UBB (ubiquitin B)
- HSPA2 (heat shock protein family A (Hsp70) member 2)
- DNAJB6 (DnaJ heat shock protein family (Hsp40) member B6)
- RLN1 (relaxin 1)
- HSPA8 (heat shock protein family A (Hsp70) member 8)
- TNFRSF21 (TNF receptor superfamily member 21)
- SERPINH1 (serpin family H member 1)
- RPA1 (replication protein A1)
- YWHAE (tyrosine 3-monooxygenase/tryptophan 5-monooxygenase activation protein epsilon)
- DEDD2 (death effector domain containing 2)
- CCAR2 (cell cycle and apoptosis regulator 2)
- GML (glycosylphosphatidylinositol anchored molecule like)
- CRYBA4 (crystallin beta A4)
- MAPK3 (mitogen-activated protein kinase 3)
- MAPK1 (mitogen-activated protein kinase 1)
- DNAJB1 (DnaJ heat shock protein family (Hsp40) member B1)
- RPA2 (replication protein A2)
- RPS19BP1 (ribosomal protein S19 binding protein 1)
- MAPKAPK2 (MAPK activated protein kinase 2)
- HSPA1B (heat shock protein family A (Hsp70) member 1B)
- HSPH1 (heat shock protein family H (Hsp110) member 1)
- HSF1 (heat shock transcription factor 1)
- HSBP1 (heat shock factor binding protein 1)
- HSPA1A (heat shock protein family A (Hsp70) member 1A)
- SIRT1 (sirtuin 1)
- COL4A6 (collagen type IV alpha 6 chain)
- HSPA1L (heat shock protein family A (Hsp70) member 1 like)
- MRPL18 (mitochondrial ribosomal protein L18)
- ATM (ATM serine/threonine kinase)
- HSPA6 (heat shock protein family A (Hsp70) member 6)
- RPA3 (replication protein A3)
- FKBP4 (FKBP prolyl isomerase 4)

Gene list: Regulation of HSF1-mediated heat shock response
Link: http://www.reactome.org/PathwayBrowser/#/R-HSA-3371453
